# retinitis pigmentosa 42

Organism: Rattus norvegicus
Source: Alliance of Genome Resources disease annotations
Evidence codes: IEA electronic annotation

A retinitis pigmentosa that has material basis in mutation in the KLHL7 gene on chromosome 7p15.3.

Associated genes (1):
- Klhl7 (kelch-like family member 7): implicated via orthology, IEA based on KLHL7 (Hsa)

Identifier: DOID:0110386
Synonyms: RP42
Parent terms: is a autosomal dominant disease; is a retinitis pigmentosa
